Organism: Homo sapiens
Source: miEAA, GO Annotations indirect mature

microRNAs (1):
- hsa-miR-335-5p

microRNA set: positive regulation of cardiac conduction (GO:1903781)
